Organism: Sus scrofa
Source: Gene Ontology annotations
Aspect: molecular function
Evidence codes: IEA electronic annotation

Genes annotated directly: enables, IEA (30):
AHR, ATF7, CCNT2, CIT, CREBBP, CTNNBIP1, EP300, EPAS1, ESR1, GATA1, GATA3, GATA4, GATA6, HIF1A, LHX3, MED1, MED6, NHLH2, PGR, PPARD, RARA, RELA, RPL23, RXRA, SMAD4,
TEAD2, TERT, ZBTB17, ZBTB49, ZBTB8A

GO term: transcription coactivator binding
Binding to a transcription coactivator, a protein involved in positive regulation of transcription via protein-protein interactions with transcription factors and other proteins that positively regulate transcription. Transcription coactivators do not bind DNA directly, but rather mediate protein-protein interactions between activating transcription factors and the basal transcription machinery.
Identifier: GO:0001223
Parent terms: is a transcription coregulator binding
